Organism: Homo sapiens
Source: miEAA, miRPathDB Reactome mature

microRNAs (11):
- hsa-miR-92a-3p
- hsa-miR-615-3p
- hsa-miR-6076
- hsa-miR-331-3p
- hsa-miR-6797-3p
- hsa-miR-5693
- hsa-miR-30a-5p
- hsa-miR-647
- hsa-let-7b-5p
- hsa-miR-6842-3p
- hsa-miR-194-5p

microRNA set: FGFR2 alternative splicing
